Organism: Caenorhabditis elegans
Source: WormEnrichr library Coexpression Predicted GO Biological Process 2018
Set type: genes predicted for the term from their co-expression with genes already linked to it

Genes (200):
aap-1, abi-1, aka-1, algn-8, apc-10, apx-1, athp-2, atx-3, brc-1, C24F3.2, cacn-1, capg-1, ccz-1, cdc-25.1, cdc-48.1, cdk-11.1, cdt-2, cec-10, ced-3, ced-4, ced-9, cgh-1, chin-1, chk-1, cids-2,
clk-2, cogc-2, cogc-8, cpb-3, cpg-1, cye-1, cyk-4, daf-18, daz-1, dna-2, dog-1, dscc-1, dvc-1, ect-2, exo-1, F25G6.9, F52C6.3, fan-1, fbf-1, fem-1, fntb-1, fsn-1, gen-1, gex-3, gla-3,
gld-2, gld-3, glh-2, glp-1, gly-14, gon-14, gon-4, hcp-1, hcp-2, hcp-4, hcp-6, him-1, hpo-9, hrde-1, hxk-1, icp-1, ima-2, ints-2, inx-14, isw-1, K12D12.5, kin-4, klp-19, lex-1, lin-45,
lin-54, lsy-12, madf-8, mans-4, meg-1, meg-4, mel-28, mes-4, mes-6, mex-1, mex-5, mex-6, mre-11, mrp-4, mrp-7, msh-5, msh-6, mtg-1, mut-7, natc-1, nfx-1, nish-1, nkcc-1, nmy-2, nop-1,
nos-1, nos-3, npp-10, npp-14, npp-16, npp-7, npp-8, npp-9, nprl-3, nrde-1, ntl-2.2, oma-2, orc-1, par-3, pgap-1, pgm-3, pie-1, pig-1, piga-1, pigg-1, pir-2, plk-1, pms-2, pola-1, pold-1,
pole-1, polk-1, polq-1, pptr-2, ptr-2, puf-3, puf-5, puf-6, puf-8, pup-2, pzf-1, R05D3.8, rcor-1, rict-1, rme-2, rnp-8, rrf-3, rsa-2, rtel-1, sac-2, samp-1, sart-3, scc-1, scc-3, sel-5,
sep-1, skpt-1, smc-4, smgl-2, snpc-1.1, snpc-1.2, spd-2, spe-39, spn-4, spr-5, spsb-2, sqv-5, sup-17, sur-2, swd-2.2, sws-1, syx-16, szy-4, T12C9.7, T24C4.5, tag-124, tbc-2, tbck-1, tdc-1, tiar-1,
toca-2, trm-1, tsen-54, ulp-2, unc-71, usip-1, vps-35, vps-51, wago-4, wapl-1, wdr-20, wee-1.3, wht-2, wrn-1, xpc-1, xpf-1, Y55F3AM.9, zif-1, zipt-11, zipt-7.1, ZK973.1, ztf-8, zwl-1, zyg-11, zyg-9

Gene set: septin ring organization (GO:0031106)
